Organism: Homo sapiens
Source: miEAA, NPInter precursor

microRNAs (1):
hsa-mir-6838

microRNA set: RP5-1057I20.2
